# L-glutamate transmembrane transport

Organism: Xenopus laevis
Source: Gene Ontology annotations
Aspect: biological process
Evidence codes: IEA electronic annotation; ISS sequence or structural similarity

The directed movement of L-glutamate across a membrane by means of some agent such as a transporter or a pore.

Genes annotated directly: acts upstream of or within, IEA (9):
- slc1a2.L (solute carrier family 1 member 2 L homeolog)
- slc1a3.L (solute carrier family 1 member 3 L homeolog)
- slc1a3.S (solute carrier family 1 member 3 S homeolog)
- slc1a6.L (solute carrier family 1 (high affinity aspartate/glutamate transporter), member 6 L homeolog)
- slc1a6.S (solute carrier family 1 (high affinity aspartate/glutamate transporter), member 6 S homeolog)
- slc1a7.L (solute carrier family 1 (glutamate transporter), member 7 L homeolog)
- slc1a7.S (solute carrier family 1 (glutamate transporter), member 7 S homeolog)
- slc7a11.L (solute carrier family 7 member 11 L homeolog)
- slc7a11.S (solute carrier family 7 member 11 S homeolog)

Genes annotated directly: acts upstream of or within, ISS (5):
ttyh2.S slc17a7.S ttyh3.S ttyh1.L ttyh1.S

Identifier: GO:0015813
Parent terms: is a L-glutamate import; is a L-alpha-amino acid transmembrane transport
